PMC6895612-EMMM-11-e10835-s005.xls-Overlap-Exogenous circ-CUX1 MS CUX1
Homo sapiens, Enrichr library Rummagene transcription factors

Study: PMC6895612
Set type: gene sets mined from supplementary tables of open-access papers
Resource: https://rummagene.com/

Genes (559):
NOMO3, POLDIP2, CDC5L, PLEC, U2SURP, EPRS1, PLS3, CAND1, ANXA4, HK1, CSPG4, SF3B6, ARPC1B, TUBB6, PPP2CB, ABCF2, LPGAT1, TOP2B, ACOT9, PFN1, SYNCRIP, EIF3F, RPL14, PGRMC1, MCM2,
DHX15, PSMC3, ATP6V1B2, PSMA6, PSMB2, LRP1, NUP155, ARF1, LAMB1, SNX2, RUVBL1, YBX1, KPNA3, STT3A, PC, PRPF6, SEC11A, RPL9, SAMM50, NFIC, FXN, RAP1BL, DNAJB11, NDUFS3, ARCN1,
PSMB5, NCOA5, RFC4, SPCS3, CALM2, RBM14, RPS13, IGF2BP3, SH3BGRL, RPS9, RAP1B, RPL23A, UBE2N, AHCY, SF3A1, PSMA3, TOMM40, TIMM8A, RAB2A, RPS15A, FLOT2, NDUFV2, TALDO1, TKT, RPL32,
RPL38, NUP205, LSM6, EIF3CL, EEF1G, ATP5PO, SUCLA2, CAVIN1, ARL8B, PCNA, MYL6, RPL18, NSDHL, MRTO4, RACK1, IQGAP1, MYH9, DLD, EIF3A, PRDX6, POLR2A, ACADVL, SMARCA4, NUDT21, NDUFV1,
RPL24, ARF3, ACADS, RPL37AP8, S100A11, TLN1, DDX27, GALNT2, TMED9, TOP1, CALM1, SLC25A4, GLUD1, GSN, SPCS2, PSMA1, H1-5, EIF4G1, MYOF, ALCAM, GPD2, PRDX1, STOM, EIF3B, SDHB,
MTHFD1L, SMU1, AK2, OPA1, SNTB2, SART1, ANXA6, HADHA, CAPZA2, SNU13, UGDH, SRSF10, SFXN3, CFL1, RPL11, RAC1, CPT1A, PRDX5, FUS, SND1, CELF2, PPIB, U2AF1, AARS1, NAP1L1,
MCM4, PPIF, CHD4, FH, PDHA1, EIF5AL1, DDX3X, PRPF3, RARS1, UBE2NL, SNURF, CCT8, RPL28, CDC42, AP2B1, NDUFS1, ANXA1, EFTUD2, SEC61B, TPM3, DARS1, PLOD1, EIF4A3, DYNC1H1, KARS1,
SOD2, EBNA1BP2, DDX23, PCBP1, CALM3, UBA1, FLNB, PRPF19, TPP2, IDH3A, ACAA2, RPL18A, LAMC1, TRAP1, PARP1, MTX2, U2AF2, RNPS1, TM9SF4, EIF3I, RPL10A, ATL3, CCT2, TJP1, MYBBP1A,
VDAC3, GORASP2, HSD17B10, GLUD2, GOT1, FLNC, RBM39, ACTR3, SNRPB2, AP2A1, TIMM13, DDX21, NOP56, PWP2, KPNA6, SF3A3, RTCB, HNRNPLL, PYCR2, IMMT, VAT1, RRBP1, SCAMP3, MYDGF, ACTR2,
ZFR, PSMC6, RBBP7, EIF4G2, PRKAR2B, PRPF8, NOMO1, ESYT1, RPS12, UQCRC1, TOMM22, TRIM28, SURF4, PNN, PSMD1, CBX3, TSLIG3A, ACAD9, RPS16, RHOA, RPS10, OXCT1, ANP32E, CAPRIN1, EMC1,
PDIA5, HDAC1, CSNK2A3, COLGALT1, PSMC1, ME2, H1-3, RAB6C, FKBP1C, VCL, STIP1, YWHAQ, SNRPD3, MTREX, TARS1, H1-2, RAE1, ETF1, MACROH2A1, GAPDH, RPS18, TOMM70, IDH3G, RAB10, PSMA7,
GANAB, EIF3C, MYO1D, TEX10, LONP1, ATP2A2, LAMTOR1, FAF2, RPS6, ENO3, ARPC4, RPL3, PPP2CA, RPL8, DDX18, TRA2A, DLAT, RANBP2, RPL23, CCT4, RBM14-RBM4, PCBP2, H1-0, PSMB3, RAB6A,
P4HA2, ETFB, PSMD2, USP39, RPL35A, COX5A, SUCLG1, RPL34, IARS1, RPL26L1, ALDH1L2, PUM3, AIFM1, FKBP8, UTP20, RAB14, EIF3L, ASPH, SMARCA5, RAP1A, EIF3D, TMCO1, SLC25A11, ANXA5, STT3B,
PEX14, MCM5, TUBB2A, ACTN4, OAT, PCK2, CCT6A, RPS19, ERMP1, PA2G4, RPL26, PSMC2, YWHAG, DYNLL1, CS, RPL37A, COL6A2, PGK1, DPY30, ACLY, MTA2, SEC61A1, DPYSL2, TMED2, CSDE1,
RAB21, MCM3, SF3B1, RPL10L, EIF3E, VPS35, SNRPB, RAB6D, HP1BP3, ATP5MK, RTRAF, PSPC1, H1-4, HIBADH, DKC1, ILF3, CAPZA1, MDH1, HEATR1, FN1, HSD17B4, RUVBL2, RPL27A, SF3B3, RPL36,
TNPO1, KTN1, DLST, RAB5C, HADHB, EWSR1, CYP51A1, FLNA, MSN, RPL27, HNRNPF, HMGB1, APMAP, NEDD4L, SLC25A1, SF3B2, ATP5PB, SEC61A2, SNRNP70, RPL13, RPS23, TCP1, NACA, RPL21, SLC25A3,
HNRNPUL2, TOP2A, DDB1, RPN2, SNRPA1, MAGOH, PSMA4, GLIPR2, TUBB4B, SF1, SSB, CCT3, MATR3, PUF60, FBL, RAB18, SRSF6, TAGLN2, PDHB, CCAR1, AVIL, FKBP2, RPS3A, NUP93, CAPZB,
XRN2, EIF5A, TXNRD1, DNAJA2, PPP1CA, FKBP1A, MTCH2, LAP3, DDX1, RPL6, NSFL1C, ZC3H18, IMPDH2, P4HA1, RPL13A, HNRNPR, IVD, MAOA, SAFB, ARL8A, IDH3B, HNRNPM, ILF2, ERP44, UGGT1,
DDX17, DYNLL2, EEF1D, TPR, PSMD13, ACTN1, TRA2B, NSF, SUPT16H, CSNK2A1, CYCS, MAN2A1, CORO1C, RAB6B, POLR2B, CCT7, GTPBP4, MYO1C, VAPB, MAGOHB, PSMA2, RPL30, NUMA1, PPID, RAB11A,
SDHA, CSTF3, NOMO2, PHF5A, NCBP1, GLYR1, SACM1L, RPL7, PES1, TUFM, G3BP1, MANF, CYB5R3, ARPC2, HNRNPDL, NUP62, ELAVL1, ACIN1, MCM7, ALDH18A1, GLG1, SNRNP200, CLIC1, SRM, PLOD2,
CYC1, TXNDC12, CSNK2B, ERLIN2, PLOD3, PSMD3, EXOSC2, CSE1L, HSPA4, GNAO1, SNRPE, TM9SF3, SF3B4, PSAT1, NOP2, RBM17, GNAI2, OGDH, PDCD6IP, SMARCC2, TARDBP, TUBA1A, PRDX3, EMC2, SNRPN,
SRPRB, API5, DDX10, TUBA4A, HDLBP, PTGES3, ATP6V1A, PRDX4, MRPL12, ABCF2-H2BK1, CPSF7, GLS, TUBB2B, CAD, MCM6, RPS7, DNAJC3, POP1, PPIG, PHGDH, SNRPD2, SNRPD1, SLC25A12, MIX23, XPO1,
PSMD12, BUB3, RAB11B, LRRC59, ATP6V1E1, LIMA1, RPS5, LMAN2, RAVER1
